Gene list: diabetes mellitus type ii; diabetes mellitus, type 2; insulin resistance
Species: Homo sapiens
Database: Harmonizome dataset GAD Gene-Disease Associations
Description: disease cluster belonging to disease group metabolic (Genetic Association Database)
Set type: disease
Association: gene-disease associations curated from genetic association studies
Measurement: genetic association by data aggregation from genome-wide association and other genetic association studies

Genes (14):
- ACE (angiotensin I converting enzyme)
- ADIPOQ (adiponectin, C1Q and collagen domain containing)
- ADRB2 (adrenoceptor beta 2)
- ADRB3 (adrenoceptor beta 3)
- BCL11A (BCL11 transcription factor A)
- CNR1 (cannabinoid receptor 1)
- FABP2 (fatty acid binding protein 2)
- FTO (FTO alpha-ketoglutarate dependent dioxygenase)
- IL6 (interleukin 6)
- NR4A1 (nuclear receptor subfamily 4 group A member 1)
- PPARG (peroxisome proliferator activated receptor gamma)
- RBP4 (retinol binding protein 4)
- TCF7L2 (transcription factor 7 like 2)
- UCP2 (uncoupling protein 2)
